microRNA set: Brf1
Species: Mus musculus
Database: miEAA, miRTarBase mature

microRNAs (7):
- mmu-miR-467f
- mmu-miR-466q
- mmu-miR-669c-3p
- mmu-miR-3470a
- mmu-miR-466f-3p
- mmu-miR-7013-3p
- mmu-miR-7055-3p
